Organism: Mus musculus
Source: miEAA, GO Annotations indirect mature

microRNAs (6):
mmu-miR-210-3p, mmu-miR-29b-1-5p, mmu-miR-33-3p, mmu-miR-382-3p, mmu-miR-669b-5p, mmu-miR-676-3p

microRNA set: arginine catabolic process to ornithine (GO:0019547)
